# growth factor binding

Organism: Canis lupus familiaris
Source: Gene Ontology annotations
Aspect: molecular function
Evidence codes: IBA biological aspect of ancestor; IEA electronic annotation

Binding to a growth factor, proteins or polypeptides that stimulate a cell or organism to grow or proliferate.

Genes annotated directly (1):
- ACVR1B (activin A receptor type 1B): contributes to, IEA

Genes annotated directly: enables, IEA (14):
A2M, ACVR1, EPHA2, EPHA7, EPHA8, ERBB3, FLT3, KDR, LIFR, NKD2, NOG, OSMR, PDGFRA, PDGFRB

Genes annotated directly: enables, IBA; IEA (8):
- A0A8I3RPT2
- CSF1R (colony stimulating factor 1 receptor)
- FGFBP1 (fibroblast growth factor binding protein 1)
- FGFBP3 (fibroblast growth factor binding protein 3)
- FLT1 (fms related receptor tyrosine kinase 1)
- FLT4 (fms related receptor tyrosine kinase 4)
- GHRHR (growth hormone releasing hormone receptor)
- KIT (KIT proto-oncogene, receptor tyrosine kinase)

Further genes annotated to more specific terms (65):
- API5 (apoptosis inhibitor 5)
- CEP57 (centrosomal protein 57)
- CNTFR (ciliary neurotrophic factor receptor)
- COL1A1 (collagen type I alpha 1 chain)
- COL3A1 (collagen type III alpha 1 chain)
- COL4A1 (collagen type IV alpha 1 chain)
- COL6A1 (collagen type VI alpha 1 chain)
- CXCL13 (C-X-C motif chemokine ligand 13)
- EGFR (epidermal growth factor receptor)
- ENG (endoglin)
- FGFR1 (fibroblast growth factor receptor 1)
- FGFR2 (fibroblast growth factor receptor 2)
- FGFR3 (fibroblast growth factor receptor 3)
- FGFR4 (fibroblast growth factor receptor 4)
- FGFRL1 (fibroblast growth factor receptor like 1)
- FIBP (FGF1 intracellular binding protein)
- FURIN (furin, paired basic amino acid cleaving enzyme)
- GLG1 (golgi glycoprotein 1)
- GPC1 (glypican 1)
- IGF2R (insulin like growth factor 2 receptor)
- IGFBP2 (insulin like growth factor binding protein 2)
- IGFBP3 (insulin like growth factor binding protein 3)
- IGFBP4 (insulin like growth factor binding protein 4)
- IGFBP5 (insulin like growth factor binding protein 5)
- IGFBP6 (insulin like growth factor binding protein 6)
- IGFBP7 (insulin like growth factor binding protein 7)
- IGFBPL1 (insulin like growth factor binding protein like 1)
- IL11RA (interleukin 11 receptor subunit alpha)
- IL1R1 (interleukin 1 receptor type 1)
- IL1R2 (interleukin 1 receptor type 2)
- IL1RN (interleukin 1 receptor antagonist)
- IL2RA (interleukin 2 receptor subunit alpha)
- IL2RB (interleukin 2 receptor subunit beta)
- IL2RG (interleukin 2 receptor subunit gamma)
- IL6R (interleukin 6 receptor)
- IL6ST (interleukin 6 cytokine family signal transducer)
- IL9R (interleukin 9 receptor)
- ITGAV (integrin subunit alpha V)
- KAZALD1 (Kazal type serine peptidase inhibitor domain 1)
- KL (klotho)
- KLB (klotho beta)
- LRRC32 (leucine rich repeat containing 32)
- LTBP1 (latent transforming growth factor beta binding protein 1)
- LTBP3 (latent transforming growth factor beta binding protein 3)
- LTBP4 (latent transforming growth factor beta binding protein 4)
- NGFR (nerve growth factor receptor)
- NRADD (neurotrophin receptor associated death domain)
- NRP1 (neuropilin 1)
- NRROS (negative regulator of reactive oxygen species)
- NTRK1 (neurotrophic receptor tyrosine kinase 1)
- NTRK2 (neurotrophic receptor tyrosine kinase 2)
- NTRK3 (neurotrophic receptor tyrosine kinase 3)
- PCSK6 (proprotein convertase subtilisin/kexin type 6)
- S100A13 (S100 calcium binding protein A13)
- SCN5A (sodium voltage-gated channel alpha subunit 5)
- SORT1 (sortilin 1)
- SRPX2 (sushi repeat containing protein X-linked 2)
- TGFB3 (transforming growth factor beta 3)
- TGFBR2 (transforming growth factor beta receptor 2)
- TGFBR3 (transforming growth factor beta receptor 3)
- THBS1 (thrombospondin 1)
- TRIM16 (tripartite motif containing 16)
- VASN (vasorin)
- WFIKKN1 (WAP, follistatin/kazal, immunoglobulin, kunitz and netrin domain containing 1)
- WFIKKN2 (WAP, follistatin/kazal, immunoglobulin, kunitz and netrin domain containing 2)

Identifier: GO:0019838
Parent terms: is a protein binding
Child terms with annotated genes: insulin-like growth factor binding (10); fibroblast growth factor binding (19); interleukin-1 binding (5); interleukin-11 binding (3); interleukin-2 binding (3); interleukin-6 binding (2); interleukin-9 binding (1); hepatocyte growth factor binding (1); vascular endothelial growth factor binding (3); neuregulin binding (2); neurotrophin binding (8); platelet-derived growth factor binding (6); epidermal growth factor binding (1); transforming growth factor beta binding (13)
